Structure: larval NPF-DL2 cell
Species: Drosophila melanogaster
Database: Alliance of Genome Resources curated wild-type expression
Description: Larval NPF-expressing neuron with its cell body located in the pars lateralis (Park et al., 2008). The neuron has several postsynaptic branches located ipsilaterally in the dorsolateral protocerebrum (DLP). Presynaptic structures are visible in the ipsilateral dorsomedial protocerebrum and, to a more restricted extent, in the ipsilateral DLP and basomedial protocerebrum (Rohwedder et al., 2015).
Identifier: FBbt:00047252
Synonyms: larval dNPF-DL2 cell; larval dNPF-DL2 neuron; larval NPF-DL2 neuron; larval NPF-L cell; larval PL-10 cell
Parent terms: is a supraesophageal ganglion neuron; is a larval NPF neuron; is a larval CNS neuron

Genes expressed here (1):
- NPF (neuropeptide F): (third instar larval stage, in situ reporter) PMID:26234537
